Transcription factor: ZFHX4 (zinc finger homeobox 4)
Species: Homo sapiens
Database: ChEA3 tissue library, colon
Content: genes co-expressed with the factor in samples of this tissue

Co-expressed genes (300):
KATNAL1 CEP170 NAV1 GRIA3 MN1 NAV3 RAB3B SPOCK1 VCAN VGLL3 ITGBL1 CC2D2A TTLL7 PYGO1 DGKI PTPN14 WWC2 CDH2 PRKD1 TEAD1 HMCN1 TANC2 MFAP5 GJC1 MAP1A
PKD2 NLGN1 SACS FGF2 MAP1B SCN8A CMKLR2 EBF2 FRMPD4 CCDC80 LOX EPHA5 RP11-114M1.3 PCDH7 RP11-170N16.2 KCNK2 FAM204CP EHBP1 GREB1L ALDH1L2 DSEL ATXN2 FBXL2 CALHM5 CLIP4
PCDHGC5 DCBLD2 FBN1 GALNT13 RP5-1046G13.2 RBFOX2 ABI2 RPS20P20 FBXO30 SLIT2 KCND2 GLI2 GREM1 POPDC1 ITGA11 ZNF804A CDIN1 ENAH DOK5 NEK7 ACTC1 TLCD5 SCUBE3 CFL2 CPLANE1
FIGN PBX3 DNAAF9 ZKSCAN8 NTM RP11-309L24.6 HACD1 ENOX1 MKX HYCC1 ZFPM2 ODAD2 PHLDB2 ADAM12 DNAI3 EDA2R RP11-136F16.2 MRAS FER CNTLN FGF5 RNF217 BMPER CAP2 RP11-328C8.2
CYP1B1 STX2 CDK14 NRXN3 PTGIS JHY SLC9B2 ERC1 MTMR9 SRGAP1 PAPPA SCHIP1 PCDHGB9P CCDC136 NFAT5 MEIS2 MXRA7 DZIP1 RFX7 CLIP3 SLC35B4 FMN2 RPGRIP1L SETD7 CCNYL2
STXBP4 CDR1 CLMP TMPRSS11D UBE2CP3 SERPINE2 ZDBF2 UCHL1 CCBE1 CLIP1 PLCD4 CACNA2D1 GABRA5 PCDHGA2 PCOLCE2 LRP2BP DDR2 AGKP1 FHOD3 MBNL2 RP11-81B10.2 PLCB1 AGGF1P3 MTCL2 NAF1
SCN9A BEND6 COL6A6 R3HDM1 GPR135 MTX3 PPP1R3C KCTD16 RANBP3L TERF1 RPL12P20 AC016549.1 AR FAM234B MTCO3P19 UACA ERCC6 FRMD6 CLASP1 GMNC OXTR SPIRE1 ZC2HC1A C18orf54 ARHGAP29
RASSF8 NRK SCAND3P1 BDNF WDFY3 AC013461.1 CAMSAP2 CNTNAP3B AC226119.4 ARHGEF10 POPDC3 CAPRIN2 ARHGAP10 DZIP3 TUT4 NEK10 CFAP418 CALD1 PCDHGA7 USP46 GULP1 CDC73 RP11-57K17.1 PDE1C DYNC2H1
PTBP2 GRIK2 PTPRS LRP12 PCNX4 WDR41 MCC PEAK1 RAB11FIP2 ZNF532 ZNF175 RGS7 SIX4 EBAG9P1 SLC36A4 ANKRD6 AC068491.3 SSH1 CIBAR1 AC009237.2 ITGB1P1 FAM180A SLC16A7 EPG5 FAP
PCNX2 TET1 SYT15 HELZ DDHD1 RYR3 SGCD DCLK2 QSER1 RPS12P5 SULF1 ZNF134 RUNX1T1 MYH15 BBX PFN1P2 ZMYM4 DOCK3 MED12L CDC42EP3 VIRMA SYT1 KIAA1549L SLC9A7 RP11-762B21.5
SRGAP2C RTL9 POLK NKIRAS1 BNC1 CMYA5 PTCD2 GID4 ACAN NREP PPP4R4 FBN2 RBMS3 MLLT10 HEATR6 EMSY AC004945.1 ZNF621 LRCH2 RPS20P15 MAP4K5 TP53BP1 AAK1 MAPT WASF1
MID1 RP3-403A15.5 FERMT2 DIP2C BACE1 TMEM67 PCDH9 LAMC1 HYDIN2 MMS22L RANBP17 ESYT3 PABPC4L ZC3H13 HHIPL1 ROR1 KIAA0825 AACSP1 CCP110 PIK3C3 VEGFC KMT2A TMEM47 HOOK3 LONRF2
